positive regulation of ribosome biogenesis
Saccharomyces cerevisiae S288C, Gene Ontology annotations

Any process that increases the rate, frequency or extent of ribosome biogenesis. Ribosome biogenesis is the cellular process that results in the biosynthesis of constituent macromolecules, assembly, and arrangement of constituent parts of ribosome subunits.

Identifier: GO:0090070
Parent terms: is a positive regulation of cellular component biogenesis; is a regulation of ribosome biogenesis
Regulates: positively regulates ribosome biogenesis
Aspect: biological process
Evidence codes: IDA direct assay; IMP mutant phenotype

Genes annotated directly (1):
- POL5 (DNA-directed DNA polymerase): involved in, IMP PMID:31413149; IDA PMID:31745560
